positive regulation of ceramide biosynthetic process (GO:2000304)
Mus musculus, miEAA, GO Annotations indirect mature

microRNAs (20):
mmu-miR-1187 mmu-miR-1198-5p mmu-miR-297b-3p mmu-miR-329-3p mmu-miR-362-3p mmu-miR-466a-3p mmu-miR-466a-5p mmu-miR-466d-3p mmu-miR-466d-5p mmu-miR-466e-3p mmu-miR-466e-5p mmu-miR-466i-3p mmu-miR-466i-5p mmu-miR-466k mmu-miR-466l-5p mmu-miR-466p-5p mmu-miR-467f mmu-miR-467g mmu-miR-511-3p mmu-miR-669f-3p
